Large_Intestine-plasma cell
Homo sapiens, Harmonizome dataset Tabula Sapiens Gene-Cell Associations

plasma cell from large intestine associated with CL_0000786 (Tabula Sapiens)

Set type: cell type
Association: gene-cell type associations by differential expression of gene across cell types
Measurement: gene expression by RNA-seq

Genes (100):
JCHAIN, SLAMF1, TNFRSF18, SPAG4, ANKRD28, DPEP3, SSR4, DUSP5, BIRC3, MEI1, ZBTB32, SLAMF7, NCBP2L, OXCT2, IRF4, HERPUD1, PELI1, RHOF, MOB3A, IZUMO4, TNFRSF4, EZR, SERPINB9, WNT10A, CRYBA4,
TRAF1, KCNK12, PDE4B, TMEM120B, RRAD, CTSW, RASGRP3, BMP8B, ISG20, ITGB7, DERL3, RAB30, RGCC, TNFRSF17, SEMA7A, FKBP11, PAQR6, UBE2QL1, APOBEC3G, LMNA, TRIB1, FBXW7, ESR2, TIAM2, ICAM3,
EHD1, RAB33A, TRAF3, SLC7A5, NUGGC, GNG7, DRC9, BFSP2, RAPGEF1, CD27, PNOC, CCL3, MZB1, BCL2L11, FAM107B, HMCES, CHAC1, HIVEP1, BMP6, EIF2AK4, CFLAR, GPR15, KCNN4, SPINK2, ABCB9,
RELB, TIFA, AMPD1, ADGRG5, CFAP54, SEC11C, CPNE5, ST8SIA4, TOR3A, UBE2J1, DENND6B, PTPN1, LTK, MYH15, IL21R, CYBA, CCL4, PRDM1, BMP8A, MCL1, SYAP1, NINJ1, HSP90B1, APOBEC3C, FNBP1
